Organism: Mus musculus
Source: miEAA, GO Annotations indirect mature

microRNAs (10):
mmu-miR-3112-5p, mmu-miR-7b-5p, mmu-miR-758-3p, mmu-miR-9-5p, mmu-miR-34b-5p, mmu-miR-124-3p, mmu-miR-24-3p, mmu-miR-26a-5p, mmu-miR-376b-3p, mmu-miR-3473c

microRNA set: macrophage migration (GO:1905517)
